Set: hematopoietic stem cell homeostasis
Species: Danio rerio
Database: FishEnrichr library Phenotype GeneRIF Predicted zscore
Set type: genes predicted for the term from their co-expression with genes already linked to it

Genes (68):
guca1ab.1 tfap2a mdka tbx2b lamb1a mmp14a dlx3b cnn2 fn1a itgav dusp6 sparc mmp14b yap1 aldh1a2 kitlga sdc2 mvp rnf213a rpl22l1 angptl2b rpl5a col18a1a elovl4b rbp3
cfl1l opn1lw1 ybx1 itgb1a tars1 col1a1b cav1 rpl22 naca rab1ab lum plod1a paics rpl3 fzd2 prnpa six3b plxnb2a.1 foxo4 ctsk nme2a gatd3l akt2 rho opn1sw2
hs3st3l cldnb iars1 ifitm1 cxcl18b cd2ap cemip2 myb wls sdc4 krt8 creb3l2 ackr3b notch2 myo1b pdgfrb net1 jam3b
